# ZNF597 (zinc finger protein 597)

Organism: Homo sapiens
Source: ChIP-Atlas target genes
Method: ChIP-seq peaks within 5 kb of the transcription start site, averaged over public experiments; at most 1,000 genes are listed

Genes ranked by mean peak score (241):
MTRNR2L1, MTRNR2L2, MSH3, DHFR, MTRNR2L8, FRG2C, DUX4, TCEA2, POLR3E, UCKL1, FRG2, C19orf53, PRMT5, ST3GAL2, DGCR8, DYNC1I2, PTDSS2, WDR74, STX16, IFRD2, SMPD3, STAU1, BANP, H4C12, TIA1,
USP48, BIRC5, CWC25, FBXO31, CHMP4B, PANK4, HIKESHI, HES5, KBTBD6, SLC17A7, ZNF337, CALCOCO1, KNL1, YPEL3, TBX6, ILF2, NUP153, KBTBD7, PPRC1, FASTKD1, TARBP2, MAP3K12, HBA2, HBA1, STK25,
TSNAXIP1, RANBP10, SYNGR4, SLC35E2A, WBP2, FEM1A, NUDCD1, SMARCAL1, MRM3, GLOD4, SHF, VMA22, HIRIP3, ZGPAT, ARFRP1, CNPY2, COL23A1, CAPN10, REXO2, NTAN1, TMEM107, GTPBP6, CCDC90B, GSPT1, ZNF133,
GINS3, CCDC146, SNAPC3, ORMDL3, H4C8, PPP1R12C, AHCYL2, UFSP2, NPRL2, CYB561D2, CFAP96, EIF4A3, DPP9, CCP110, FBXW11, TRIM7, POLG, PEX14, LUC7L, DFFA, RAD54L2, THRAP3, NDUFAF5, ESF1, CCDC200,
CCDC107, PCGF2, FIS1, SACM1L, RASIP1, IZUMO1, BORCS6, PSMA3, GSTA4, NCOA3, DCP1A, TMEM242, PRCC, CLPB, TMEM230, MRPS31, RPIA, MRPL21, IGHMBP2, RAB11A, CFAP418, NCOA7, H4C15, H4C14, CNOT6,
NDUFS7, DSTYK, DUS3L, CDK5RAP1, ATXN1L, COPS7B, AHCTF1, RIC8B, NDUFAB1, GEMIN6, DLG4, ACADVL, PLXDC1, SSNA1, LDAH, ANAPC2, TTBK1, PHF12, TATDN3, SIRT4, NSL1, MAGOHB, TMED9, EMILIN1, THAP11,
NUTF2, CENPT, TMTC3, CIMAP1D, CEP290, RNASE4, ANG, MRPL39, METTL15, KIF18A, LTA4H, UBQLN4, LAMTOR2, HSPA13, WASHC2C, TSN, TIMM21, FBXO15, WNK1, MITF, BRMS1L, MRPL53, PNPLA6, DDX23, POLDIP3,
WDPCP, MDH1, TTI2, TTC13, MMAA, MED23, CA11, PPIL4, IDH3B, HSPH1, RTF2, EIF2S2, COA3, CNTD1, H4C3, H1-6, SMIM13, SETMAR, DTD2, RPTOR, DEXI, CLEC16A, SLC7A6OS, PRMT7, MED15,
CRNKL1, CFAP61, SCAF1, RRAS, CALM1, VTA1, NMBR, AP2S1, SCNN1G, INTS9, HMBOX1, FRA10AC1, DHRS4L2, SLC35E2B, PAFAH2, PEX3, ADAT2, POMZP3, NABP1, ZDHHC14, MEIS1, DUS4L-BCAP29, DUS4L, COG5, GTF3C3,
DDX19B, SCNM1, LYSMD1, TARS3, NDUFB6, CTDP1, C14orf93, TRMT44, ACOX3, RANBP2, OR2T1, GNB2, GTF2H4, PARK7, TRAK2, STRADB
